Organism: Caenorhabditis elegans
Source: WormBase phenotype annotations

Genes whose perturbation gives this phenotype (21):
- kin-20 (Casein kinase I isoform delta): (RNAi) WBPaper00024931
- qua-1 (Protein qua-1): (allele) WBPaper00027129
- pash-1 (DRBM domain-containing protein): (RNAi) WBPaper00024573
- bltp-3B (Chorein N-terminal domain-containing protein): (RNAi) WBPaper00035486
- sym-1 (Leucine-rich repeat-containing protein let-4): (allele) WBPaper00035486; (RNAi) WBPaper00035486
- dcr-1 (Death-promoting deoxyribonuclease): (RNAi) WBPaper00024573; (RNAi) WBPaper00036466
- alg-1 (Protein argonaute-1): (RNAi) WBPaper00038356
- glp-4 (Valine--tRNA ligase): (allele) WBPaper00035486
- cut-4 (Cuticlin-4): (RNAi) WBPaper00025242
- rack-1 (Small ribosomal subunit protein RACK1): (RNAi) WBPaper00038356
- apl-1 (Amyloid-beta-like protein): (RNAi) WBPaper00031506
- hbl-1 (C2H2-type domain-containing protein;Hunchback-like protein): (allele) WBPaper00035486; (RNAi) WBPaper00005908
- lin-41 (Protein lin-41): (RNAi) WBPaper00005908
- acn-1 (Inactive angiotensin-converting enzyme-related protein): (RNAi) WBPaper00006295
- tim-1 (Protein timeless homolog): (RNAi) WBPaper00024931
- ain-2 (ALG-1): (RNAi) WBPaper00032489
- cki-1 (Cyclin-dependent kinase inhibitor 1): (RNAi) WBPaper00003201
- sma-4 (Dwarfin sma-4;MH2 domain-containing protein): (allele) WBPaper00001328
- adn-2: (allele) WB:WBVar00241561
- lin-42 (PAS domain-containing protein;Period protein homolog lin-42): (RNAi) WBPaper00024931; (RNAi) WBPaper00028283
- tat-1 (Phospholipid-transporting ATPase tat-1): (allele) WBPaper00032283

Further genes annotated to more specific terms (44):
- ain-1 (ALG-1 INteracting protein)
- air-2 (Aurora/IPL1-related protein kinase 2)
- alg-2 (Protein argonaute-1)
- ali-1
- bar-1 (Beta-catenin/armadillo-related protein 1)
- bub-1 (Mitotic checkpoint serine/threonine-protein kinase bub-1)
- C07H6.10 (ncRNA)
- cgh-1 (ATP-dependent RNA helicase cgh-1)
- cut-1 (Cuticlin-1)
- cut-3 (Cuticlin-3)
- cut-5 (Cuticlin-5)
- cut-6 (Cuticlin-6)
- cuti-1 (Protein cuti-1)
- dre-1 (F-box domain-containing protein;F-box protein dre-1)
- egl-18 (Putative transcription factor egl-18)
- F59G1.10 (ncRNA)
- F59G1.12 (ncRNA)
- F59G1.13 (ncRNA)
- F59G1.4 (LisH domain-containing protein;VQ domain-containing protein)
- fust-1 (RNA-binding protein FUS)
- hmgr-1 (3-hydroxy-3-methylglutaryl coenzyme A reductase)
- let-7 (ncRNA)
- lin-14 (Protein lin-14)
- lin-29 (C2H2-type domain-containing protein;Zinc finger transcription factor lin-29)
- lin-4 (ncRNA)
- lin-43
- lsy-22 (STI1 domain-containing protein)
- mab-5 (Homeobox protein mab-5)
- nekl-3 (Serine/threonine-protein kinase nekl-3)
- pal-1 (Homeobox protein pal-1)
- prp-40 (Pre-mRNA-processing factor 40 homolog B;WW domain-containing protein ZK1098.1)
- pry-1 (Axin-like protein pry-1)
- puf-9 (PUM-HD domain-containing protein)
- rax-2
- rbm-28 (RRM domain-containing protein)
- T07D3.10 (ncRNA)
- T07D3.11 (ncRNA)
- T25C12.11 (ncRNA)
- T25C12.12 (ncRNA)
- trpp-3 (Trafficking protein particle complex subunit 3 homolog)
- unc-37 (Transcription factor unc-37)
- vha-1 (V-type proton ATPase 16 kDa proteolipid subunit c 1)
- vha-4 (V-type proton ATPase 21 kDa proteolipid subunit c'')
- vha-5 (V-type proton ATPase 116 kDa subunit a 2)

Phenotype: alae variant
Any variation in the small linear ridges running along the lateral lines of the cuticle, lengthwise along the body compared to control (Wormatlas).
Identifier: WBPhenotype:0000202
Parent terms: is a cuticle development variant
Child terms with annotated genes: alae absent (42); male posterior alae (5)
